Organism: Homo sapiens
Source: GenCC gene-disease validity submissions

Genes (1):
- STX1B (syntaxin 1B): strong (autosomal dominant, Labcorp Genetics (formerly Invitae)) PMID:25362483 PMID:30737342; strong (autosomal dominant, PanelApp Australia) PMID:25362483 PMID:33677401; strong (autosomal dominant, G2P) PMID:25362483

Disease: generalized epilepsy with febrile seizures plus, type 9
Identifier: MONDO:0014517
